abnormal facial nerve topology
Mus musculus, Mouse Genome Informatics, Mammalian Phenotype annotations of single-gene genotypes

abnormal position of the sensory and motor nerve that supplies the muscles of facial expression and the expression and taste at the anterior two-thirds of the tongue

Identifier: MP:0013927
Parent terms: is a abnormal facial nerve morphology

Genes whose perturbation gives this phenotype (2):
- Morc2a (microrchidia 2A): Morc2a<em1(IMPC)Wtsi>/Morc2a<em1(IMPC)Wtsi>
- Psph (phosphoserine phosphatase): Psph<tm1a(EUCOMM)Hmgu>/Psph<tm1a(EUCOMM)Hmgu>
